Organism: Homo sapiens
Source: Rat Genome Database disease ontology annotations
Evidence codes: EXP inferred from experiment; IAGP association of genotype and phenotype

Genes annotated directly (1):
- MECP2 (methyl-CpG binding protein 2): EXP from CTD; IAGP from OMIM; IAGP from ClinVar PMID:10508514; 12 more

Disease: syndromic X-linked intellectual disability Lubs type
A syndromic X-linked intellectual disability characterized by moderate to profound intellectual disability, infantile hypotonia, mild dysmorphic features, poor speech development, autistic features, seizures, progressive spasticity, and recurrent infections in males that has material basis in duplication or triplication of the MECP2 gene on chromosome Xq28.
Identifier: DOID:0060799
Synonyms: Lubs X-linked mental retardation syndrome; MECP2 duplication syndrome; MRXSL; syndromic X-linked intellectual developmental disorder, Lubs type; syndromic X-linked mental retardation, Lubs type; trisomy Xq28
Parent terms: is a syndromic X-linked intellectual disability; is a chromosomal duplication syndrome; is a gene duplication disease
